regulation of SNARE complex assembly
Saccharomyces cerevisiae S288C, Gene Ontology annotations

Any process that modulates the frequency, rate or extent of assembly of the SNARE complex. The SNARE complex is a protein complex involved in membrane fusion; a stable ternary complex consisting of a four-helix bundle, usually formed from one R-SNARE and three Q-SNAREs with an ionic layer sandwiched between hydrophobic layers.

Identifier: GO:0035542
Parent terms: is a regulation of protein-containing complex assembly
Regulates: regulates SNARE complex assembly
Child terms with annotated genes: positive regulation of SNARE complex assembly (3); negative regulation of SNARE complex assembly (1)
Aspect: biological process
Evidence codes: IDA direct assay

Genes annotated directly (6):
- PEP3 (tethering complex subunit PEP3): involved in, IDA PMID:18385512
- PEP5 (tethering complex subunit PEP5): involved in, IDA PMID:18385512
- VAM6 (Vam6p): involved in, IDA PMID:18385512
- VPS16 (tethering complex subunit VPS16): involved in, IDA PMID:18385512
- VPS33 (tethering complex ATP-binding subunit VPS33): involved in, IDA PMID:18385512
- VPS41 (Vps41p): involved in, IDA PMID:18385512

Further genes annotated to more specific terms (4):
- VPS45 (Vps45p)
- SLY1 (syntaxin-binding protein)
- SEC6 (SNARE-binding exocyst subunit SEC6)
- SED5 (t-SNARE syntaxin)
